adenine transmembrane transporter activity
Schizosaccharomyces pombe, Gene Ontology annotations

Enables the transfer of adenine, 6-aminopurine, from one side of a membrane to the other.

Identifier: GO:0015207
Parent terms: is a purine nucleobase transmembrane transporter activity
Aspect: molecular function
Evidence codes: ISS sequence or structural similarity

Genes annotated directly (1):
- SPOM_SPBC887.17 (transmembrane transporter): enables, ISS
